GO term: regulation of acetylcholine secretion, neurotransmission
Species: Homo sapiens
Database: Gene Ontology annotations
Description: Any process that modulates the frequency, rate or extent of the regulated release of acetylcholine.
Identifier: GO:0014056
Parent terms: is a regulation of synaptic transmission, cholinergic; is a regulation of neurotransmitter secretion; is a regulation of amine transport
Regulates: regulates acetylcholine secretion, neurotransmission
Child terms with annotated genes: positive regulation of acetylcholine secretion, neurotransmission (3)
Aspect: biological process
Evidence codes: ISS sequence or structural similarity

Genes annotated directly (1):
- CHRNA3 (cholinergic receptor nicotinic alpha 3 subunit): involved in, ISS

Further genes annotated to more specific terms (3):
ADORA2A SLC18A3 TACR2
